Organism: Mus musculus
Source: miEAA, miRTarBase mature

microRNAs (11):
- mmu-miR-3100-3p
- mmu-miR-342-3p
- mmu-miR-377-3p
- mmu-miR-466f-3p
- mmu-miR-466f-5p
- mmu-miR-466q
- mmu-miR-467f
- mmu-miR-542-3p
- mmu-miR-669c-3p
- mmu-miR-672-3p
- mmu-miR-704

microRNA set: Atm
